# heart contraction

Organism: Homo sapiens
Source: Harmonizome dataset GO Biological Process Annotations 2015
Set type: biological process

The multicellular organismal process in which the heart decreases in volume in a characteristic way to propel blood through the body. (Gene Ontology, GO_0060047)

Genes (14):
- ACE (angiotensin I converting enzyme)
- ACTC1 (actin alpha cardiac muscle 1)
- ATG5 (autophagy related 5)
- CDC42 (cell division cycle 42)
- GPX1 (glutathione peroxidase 1)
- MYL2 (myosin light chain 2)
- RNLS (renalase, FAD dependent amine oxidase)
- RPS6KA2 (ribosomal protein S6 kinase A2)
- SGCD (sarcoglycan delta)
- SGCG (sarcoglycan gamma)
- SGCZ (sarcoglycan zeta)
- SOD1 (superoxide dismutase 1)
- TNNI3 (troponin I3, cardiac type)
- TRDN (triadin)

Link: http://amigo.geneontology.org/amigo/term/GO:0060047
